# DAZOMET

Organism: Homo sapiens
Source: Harmonizome dataset DGIdb Drug Targets 2026
Set type: drug
Association: protein-drug associations by data aggregation and curation
Measurement: association by data aggregation

A dithiocarbamic ester that is 1,3,5-thiadiazinane with a thione moiety at position 2 and in which the hydrogens attached to the nitrogens are replaced by methyl groups. A fungicide, herbicide and nematicide, it is used prior to sowing or planting for the control of soil fungi, nematodes, bacteria and germinating weeds, and as fumigant for poultry litter and eggs to control Salmonella. It is a non-ozone-depleting alternative to methyl bromide. (Chemical Entities of Biological Interest Ontology, CHEBI_75212)

Genes (2):
- NFE2L2 (NFE2 like bZIP transcription factor 2)
- AR (androgen receptor)

Link: https://dgidb.org/results?searchType=drug&searchTerms=DAZOMET
